Disease: coronary aneurysm
Species: Xenopus tropicalis
Database: Alliance of Genome Resources disease annotations
Description: Abnormal balloon- or sac-like dilatation in the wall of CORONARY VESSELS. Most coronary aneurysms are due to CORONARY ATHEROSCLEROSIS, and the rest are due to inflammatory diseases, such as KAWASAKI DISEASE.
Identifier: DOID:3362
Synonyms: Aneurysmal lesion of coronary artery; aneurysm of coronary vessels; arteriovenous aneurysm of coronary vessels; Coronary Aneurysms
Parent terms: is a Coronary Disease; is a heart aneurysm
Evidence codes: IEA electronic annotation

Associated genes (3):
- adipoq (adiponectin, C1Q and collagen domain containing): marker via orthology, IEA based on ADIPOQ (Hsa)
- LOC100491547 (matrix metalloproteinase-18): implicated via orthology, IEA based on MMP12 (Hsa)
- LOC100491214 (matrix metalloproteinase-18): implicated via orthology, IEA based on MMP12 (Hsa)
